Organism: Xenopus tropicalis
Source: Gene Ontology annotations
Aspect: molecular function
Evidence codes: IEA electronic annotation

Genes annotated directly (2):
- LOC105945135: enables, IEA
- mocs2 (molybdenum cofactor synthesis 2): enables, IEA

GO term: molybdopterin synthase activity
Catalysis of the conversion of precursor Z to molybdopterin, the final step in molybdopterin biosynthesis.
Identifier: GO:0030366
Parent terms: is a sulfurtransferase activity
